Organism: Rattus norvegicus
Source: Gene Ontology annotations
Aspect: biological process
Evidence codes: ISO sequence orthology

Genes annotated directly (3):
- Fgf2 (fibroblast growth factor 2): acts upstream of or within, ISO
- Bdnf (brain-derived neurotrophic factor): acts upstream of or within, ISO
- Cntf (ciliary neurotrophic factor): acts upstream of or within, ISO

Further genes annotated to more specific terms (4):
Bcl2 Bhlhe23 Casp6 Tmem215

GO term: regulation of retinal cell programmed cell death
Any process that modulates the frequency, rate or extent of programmed cell death that occurs in the retina.
Identifier: GO:0046668
Synonyms: regulation of retinal programmed cell death
Parent terms: is a regulation of programmed cell death; is a regulation of developmental process
Regulates: regulates retinal cell programmed cell death
Child terms with annotated genes: positive regulation of retinal cell programmed cell death (1); negative regulation of retinal cell programmed cell death (3)
